Broad finger
Homo sapiens, Human Phenotype Ontology gene annotations

Increased width of a non-thumb digit of the hand.

Identifier: HP:0001500
Synonyms: Broad fingers; Wide fingers
Parent terms: is a Abnormal finger morphology
Child terms with annotated genes: Broad phalanges of the hand (123)

Genes with this phenotype in their diseases (32):
- ARHGEF2 (Rho/Rac guanine nucleotide exchange factor 2): neurodevelopmental disorder with midbrain and hindbrain malformations (OMIM:617523, 1/2)
- ARX (aristaless related homeobox): Early infantile developmental and epileptic encephalopathy (ORPHA:1934, very rare)
- CACNA1E (calcium voltage-gated channel subunit alpha1 E): Early infantile developmental and epileptic encephalopathy (ORPHA:1934, very rare)
- CASK (calcium/calmodulin dependent serine protein kinase): Early infantile developmental and epileptic encephalopathy (ORPHA:1934, very rare)
- CDC42BPB (CDC42 binding protein kinase beta): Chilton-Okur-Chung neurodevelopmental syndrome (OMIM:619841, 1/14)
- CDKL5 (cyclin dependent kinase like 5): Early infantile developmental and epileptic encephalopathy (ORPHA:1934, very rare)
- CTNNB1 (catenin beta 1): severe intellectual disability-progressive spastic diplegia syndrome (OMIM:615075, 1/4)
- DMXL2 (Dmx like 2): Early infantile developmental and epileptic encephalopathy (ORPHA:1934, very rare)
- FBXO11 (F-box protein 11): intellectual developmental disorder with dysmorphic facies and behavioral abnormalities (OMIM:618089, 1/1)
- GNAO1 (G protein subunit alpha o1): Early infantile developmental and epileptic encephalopathy (ORPHA:1934, very rare)
- GRIN1 (glutamate ionotropic receptor NMDA type subunit 1): Early infantile developmental and epileptic encephalopathy (ORPHA:1934, very rare)
- GRM7 (glutamate metabotropic receptor 7): Early infantile developmental and epileptic encephalopathy (ORPHA:1934, very rare)
- HPGD (15-hydroxyprostaglandin dehydrogenase): Isolated nail clubbing (ORPHA:217059, frequent)
- KCNA1 (potassium voltage-gated channel subfamily A member 1): Early infantile developmental and epileptic encephalopathy (ORPHA:1934, very rare)
- LGI1 (leucine rich glioma inactivated 1): Early infantile developmental and epileptic encephalopathy (ORPHA:1934, very rare)
- NEUROD2 (neuronal differentiation 2): Early infantile developmental and epileptic encephalopathy (ORPHA:1934, very rare)
- NHS (NHS actin remodeling regulator): Nance-Horan syndrome (OMIM:302350)
- NPR2 (natriuretic peptide receptor 2): acromesomelic dysplasia 1, Maroteaux type (OMIM:602875)
- PIGP (phosphatidylinositol glycan anchor biosynthesis class P): Early infantile developmental and epileptic encephalopathy (ORPHA:1934, very rare)
- PIGQ (phosphatidylinositol glycan anchor biosynthesis class Q): Early infantile developmental and epileptic encephalopathy (ORPHA:1934, very rare)
- PNKP (polynucleotide kinase 3'-phosphatase): Early infantile developmental and epileptic encephalopathy (ORPHA:1934, very rare)
- POGZ (pogo transposable element derived with ZNF domain): intellectual disability-microcephaly-strabismus-behavioral abnormalities syndrome (OMIM:616364, 8/19)
- PRKG2 (protein kinase cGMP-dependent 2): acromesomelic dysplasia 4 (OMIM:619636, 1/1)
- RHOBTB2 (Rho related BTB domain containing 2): Early infantile developmental and epileptic encephalopathy (ORPHA:1934, very rare)
- RPS6KA3 (ribosomal protein S6 kinase A3): Coffin-Lowry syndrome (ORPHA:192, very frequent)
- SCN1B (sodium voltage-gated channel beta subunit 1): Early infantile developmental and epileptic encephalopathy (ORPHA:1934, very rare)
- SCN2A (sodium voltage-gated channel alpha subunit 2): Early infantile developmental and epileptic encephalopathy (ORPHA:1934, very rare)
- SIK1 (salt inducible kinase 1): Early infantile developmental and epileptic encephalopathy (ORPHA:1934, very rare)
- SLC25A22 (solute carrier family 25 member 22): Early infantile developmental and epileptic encephalopathy (ORPHA:1934, very rare)
- SLC32A1 (solute carrier family 32 member 1): Early infantile developmental and epileptic encephalopathy (ORPHA:1934, very rare)
- TBCK (TBC1 domain containing kinase): TBCK-related encephalopathy-severe hypotonia-craniofacial dysmorphism syndrome (ORPHA:488632, very rare); hypotonia, infantile, with psychomotor retardation and characteristic facies 3 (OMIM:616900, 1/13)
- TRIM8 (tripartite motif containing 8): Early infantile developmental and epileptic encephalopathy (ORPHA:1934, very rare)

Further genes annotated to more specific terms (118):
WNT5A RAB23 SRCAP NXN PTEN CHST3 OFD1 BICRA KCNH1 IFT56 RBM8A TBX5 AMMECR1 RNU4ATAC GATA4 PIGB FGF9 PRKD1 HNRNPR EXOSC2 GDF6 DLK1 SMOC1 HYAL2 EZH2
PACS1 MAN2C1 OTUD6B RNU5B-1 BORCS8 SATB2 HOXD13 ZNF141 DHX30 KCTD1 WDR19 ALX4 RLIM COL10A1 KIF22 SMARCA2 PIK3CD FGFR2 XYLT1 GJA8 IFT122 SUZ12 ZNF668 FGFR3 GPC3
ADNP SMO NSD1 GATAD2B ADAMTS10 B3GAT3 GNAS DVL1 SLC6A1 PPP2R3C BPTF NOG TWIST1 SLC13A1 SLC6A11 PSMD12 MEGF8 PUF60 EXTL3 SALL1 GDF5 EED USP9X SETD5 COL2A1
LMBR1 KNSTRN RTL1 ROR2 BGN EP300 TRPM3 PYCR2 MED12 ACAN CREBBP RMP64 WLS PCDHGC4 MIR140 SUMF1 DNM1L PAN2 MEG3 GPC4 B3GALT6 HS2ST1 SIAH1 SNIP1 DVL3
FGFR1 FLNA INPPL1 BMP2 FLNB GLI3 G6PC3 GJA5 CBFB H3-3A MAP3K7 FBN1 MEIS2 MSX2 DACT1 RERE IFIH1 BMPR1A
